# Senescence-Associated Secretory Phenotype (SASP) R-HSA-2559582

Organism: Homo sapiens
Source: Enrichr library Reactome 2022
Set type: genes taking part in a curated pathway
Resource: https://reactome.org/download-data

Genes (81):
ANAPC1, ANAPC10, ANAPC11, ANAPC15, ANAPC16, ANAPC2, ANAPC4, ANAPC5, ANAPC7, CCNA1, CCNA2, CDC16, CDC23, CDC26, CDC27, CDK2, CDK4, CDK6, CDKN1A, CDKN1B, CDKN2A, CDKN2B, CDKN2C, CDKN2D, CEBPB,
CXCL8, EHMT1, EHMT2, FOS, FZR1, H2AB1, H2AC14, H2AC19, H2AC20, H2AC4, H2AC6, H2AC7, H2AJ, H2AX, H2AZ1, H2AZ2, H2BC1, H2BC11, H2BC12, H2BC12L, H2BC13, H2BC14, H2BC15, H2BC17, H2BC21,
H2BC26, H2BC3, H2BC4, H2BC5, H2BC9, H3-3B, H3C13, H3C7, H4C15, IGFBP7, IL1A, IL6, JUN, MAPK1, MAPK3, MAPK7, NFKB1, RELA, RPS27A, RPS6KA1, RPS6KA2, RPS6KA3, STAT3, UBA52, UBB,
UBC, UBE2C, UBE2D1, UBE2E1, UBE2S, VENTX
